Organism: Homo sapiens
Source: Harmonizome dataset COMPARTMENTS Text-mining Protein Localization Evidence Scores 2025
Set type: cellular component
Association: protein-cellular component associations from automated text-mining of biomedical literature
Measurement: association by text-mining

Genes (1000):
COL17A1, DST, PLEC, ITGB4, ITGA6, LAMB3, DSG1, KRT14, LAMC2, DSG3, LAMA4, KRT5, FN1, FZR1, PPL, CD151, COL7A1, EVPL, CDH17, HSPG2, FLG, EGF, FLG2, KRT10, IVL,
ITGA3, NID1, VCL, KRT1, TLN2, EPPK1, TLN1, TGFB1, KRT3, OCLN, CTNNB1, MMP9, ITGB1, DSG2, KRT15, FERMT1, TJP1, SRC, DSC3, EGFR, PKP1, KRT12, COL18A1, CDH2, PTK2,
KRT8, VTN, A2ML1, ILK, MACF1, AKT1, HMCN1, ELANE, KRT13, FGF7, KRT17, RCAN1, KRT16, DPP4, RHOA, SNAI1, PIK3CA, IL6, KRT6A, CD44, KRT4, ZEB1, PIK3CG, CLSTN1, ERLN,
CLDN1, PIK3CB, CLDN7, PKP3, MMP2, HLA-DQB2, KANK1, F11R, SNAI2, MMP14, ERBB2, KRT19, ODAM, CXCL8, MYH14, KRT2, IL1B, IL31, SHC1, KRT18, IL13, CTNND1, IL5, ITGB6, TNF,
IL4, KRT6B, EXPH5, ZEB2, ITGA2, HMCN2, AJM1, IL1A, TP63, SCRIB, INS, DSG4, DES, TP53, CD4, CDC42, TGFA, DCN, NID2, GJA1, SLTM, ZNF185, MMP1, LAMA5, CDSN,
ITGA5, TJP2, SYNE3, GAPDH, TMEM268, PXDN, IFNG, FLNA, EPCAM, TGFB2, KRT72, FBN1, HPN, BCAR1, PXDNL, FBF1, TGM1, PLG, AMBN, JUP, TJP3, NECTIN1, CCL11, LUM, MARVELD2,
KLHL24, THBS1, TSLP, LRIG1, MYC, TWIST1, ZYX, LAMC1, SDC1, PATJ, ADAM9, COL4A3, CD8A, AFDN, FGF10, KERA, STK4, MMP3, KRT9, MMP7, IL10, TWIST2, C3, EPS8, STAT3,
CD274, MAPK3, ITGAV, GIT1, TGM5, PLAU, AGRN, ITGB2, TGFB3, LAMB1, KRT79, KLF4, GJB2, CLDN4, TNFRSF25, GFAP, REXO2, FGF18, ICAM1, SMAD2, POSTN, LOX, NPNT, DDR1, MUC5AC,
FBLIM1, FGF20, IGF1, ENAM, DMD, MST1R, PALS1, FGF9, FGF5, LGR5, FGF3, TIMP1, S100A4, FDCSP, DAG1, SOX2, COL4A1, FGF22, PDCD1, FGF6, FGF4, LIMS1, C5AR1, FGF16, KRT74,
FGF17, BMP1, SHH, SPINK5, FGF8, JUN, AMTN, IL22, IL2, FRAS1, CAV1, FLNB, SYNM, CXXC1, GRB2, CSF2, FLNC, ITGB5, PARVA, ERBB3, S100A7, PCNA, MTOR, MSN, PARD3,
LEF1, ACTN4, GRHL2, SYNC, ITGB3, TGM3, RACK1, FYN, EIF6, VPS72, CCND1, YAP1, FREM2, CAMSAP3, CCL2, CXCL12, TNFRSF10A, GAS2, SMAD4, MMP10, POU5F1, EZR, HBEGF, SCIN, PARVB,
SPINT1, ANXA9, FBLN2, KRTDAP, PKP2, ZNF750, TIMP3, MUC1, CD34, HCLS1, IRF6, KRT33B, CCL26, KRT7, ECM1, CFL2, CTTN, COL4A2, GSN, MMP13, GRHL3, CLDN2, IGF1R, ACTN1, SMAD3,
CCN2, CTNNA1, ABCG2, VCAM1, PLAUR, COL5A1, MMP12, NOTCH1, VWF, FERMT2, GSK3B, PECAM1, CDH5, PERP, CXCL1, TAC1, CCL5, SPARC, IL33, ESR1, SPON1, MUC4, LLGL2, TCHH, CASP3,
BMP4, PTPRC, TGFBI, RNASE2, LAMC3, CLDN11, JAM3, TIAM1, VIM, FGF13, CDH15, EREG, SERPINB5, CTLA4, ST14, SOX9, NFKB1, NGF, RDX, SDC4, CCAR1, FSCN1, HNF1A, DR1, NES,
CLDN3, COL12A1, CXCL10, HIF1A, NANOG, FOXP3, CCL17, PTEN, KRT33A, DLX3, CXCR4, C5AR2, CRB3, ODAPH, ITGA1, BGN, ADAM10, PARVG, L1CAM, LGALS3, VCAN, VASP, MMP8, IL4R, WNT5A,
CTSG, EPX, LOXL1, FLII, CDKN2A, PDGFRB, LAMB4, IL31RA, PIK3C3, RNASE7, CHAMP1, WASL, KRT78, COL3A1, CD1C, HRNR, ITGA4, TGFBR2, ESRP1, SERPINE1, CMA1, TGFBR1, LIMA1, CD1E, JAG1,
FOS, COL4A4, KIT, SACK1H, THY1, WAS, KRT71, ALDH3A1, ADAM17, KLK6, TMSB4X, GJB1, CD1B, PARD6B, GLI1, COL1A1, ITGAM, CD24, DEFB103A, KRT20, AMELX, KRT77, INPPL1, LOXL2, LAD1,
HLA-DRB1, KDR, SMAD7, PTHLH, NF2, TERT, CHRNE, PPP3CA, NTN4, HRAS, ERBIN, CDHR3, WDR72, FBLN1, PAX6, DEFB4A, ITGA9, CGN, TFF3, COL8A2, ENPP2, ITGB8, LTF, SPRR1A, FREM1,
NTRK1, SPRR1B, MAP2K1, TGM2, SELE, LGR6, CLDN5, CALML5, PLOD3, CCL20, KLK4, CRLF2, SBSN, BCL2, RABIF, MBTPS2, COL1A2, CCL18, PROM1, DDR2, KRT80, KRTAP10-7, RPS6KA1, FBLN5, GJB5,
CCR3, ESRP2, MITF, MMP15, TLR4, FURIN, FOXC2, CD1D, MPO, GZMB, MOB1B, FCGR1A, ITGA8, CALM3, JAM2, ARRDC3, MYH9, CALML3, TIMP2, FGFBP1, BIRC5, KRT31, BCAM, MUC5B, KRTAP5-11,
TLR2, CALML6, CALML4, IL3, UTRN, SLCO6A1, ARHGEF40, PTPN11, WNT7A, CDH11, COL6A1, FGFR2, FCGRT, CADM4, COMMD3-BMI1, LLGL1, BRAF, GATA3, CLDN17, DKK1, CTSS, RAPSN, NUMA1, AREG, PRRX1,
FAT1, GRHL1, SFRP1, FERMT3, VEGFC, IGFL2, COL4A5, IL18, ARHGEF2, CFTR, HLA-DQA1, AXIN1, LMNB1, CD207, RELT, GPHA2, SPINT2, ALDH1A1, CASP14, DNMBP, KLK5, WNT10A, IQGAP1, FCGR3B, PCDH1,
EDN1, ABCA12, KITLG, SPRR2E, PALLD, FOSL1, SPRR2D, CDK1, NGFR, ABCB5, DNAH8, TNFSF13B, MMP19, CXCR3, CTNND2, COL15A1, WNT3A, TYR, CLDN6, SERPINH1, CTSF, CRK, CD47, ETS1, COL5A2,
IL5RA, SYNE2, PIEZO1, LHX2, ITGB1BP1, F3, PLEK, SPRR2G, MMP11, LOC124905743, SLC36A3, MATN2, EBNA1BP2, CCL24, SLC4A11, SERPINA1, CCL22, IL36G, PLAT, MAPK1, FGFR1, PTGS2, FASLG, MKI67, SERPINA5,
ERV3-1, RPS6KA3, ITGAL, ERVFRD-1, APBB1IP, EML6, HSP90AB1, SPRR2B, LMNB2, PLEK2, ACAN, NUMBL, SOX18, TGFBR3, LCE6A, C1S, HSP90AA1, TFAP2A, CSF3, SLPI, MRTFA, CNFN, TXNDC9, PDGFRA, VSX1,
PDPN, DOCK1, TFAP2C, RSPO1, IL9, NTN1, PMP2, ERBB4, PPM1F, CLDN15, PPRC1, WNT3, CDK4, OVOL1, RAG2, SPAG7, KRT82, CCL13, NECTIN3, PTCH1, COPS2, FCGR2A, SELL, STAT6, LRRFIP2,
PARD3B, FMOD, IL16, PRL, C4A, DPP8, CD200, JAK2, SOX7, BMP2, CD68, CA9, DPP9, IBSP, LRP6, TLR7, TRMT1L, BNC1, LIMS2, CEBPD, NUMB, SPDEF, NOG, GLB1, CD19,
CLDN8, NIN, PGR, HOXC13, EPRS1, IL24, LMNA, MMP16, COL8A1, EDA, CD40, CDH13, PTPN13, PMEL, BFSP1, TSPAN1, TCF7L2, AHNAK, CXCL11, RAPH1, EPB41, YES1, KLF8, EFEMP1, CXCL9,
LAMA2, SYNGAP1, ERVW-1, CXCR2, ACE, RHOC, S100A1, MAPK8, LAMA1, CCNL2, LGALS7B, CRB2, SRF, CXCL5, PRKACB, ROCK1, LCE3A, TIMP4, LIMK1, ID1, PI3, S100A14, ACHE, MPZL2, CD40LG,
TSPAN8, IL15, NCAM1, KLF6, KANK2, ROBO1, IL11, HAS2, DEFB1, SPINK9, STAT5A, STAT1, JAK1, RAB11A, FOXN1, CDPF1, ARHGEF17, NECTIN4, SERPINB1, COL6A2, PFN4, LNX1, PFN3, FAM20A, KAZN,
GJB6, DKK3, EZH2, CD63, PFN1, IGFBP3, FCAR, C4BPA, PRKACG, MARK4, NFATC1, UNC119, CDKN1B, ARF6, PRKCA, TMEM47, NRG1, MMP25, PKP4, TACSTD2, CD80, NMUR1, CRB1, NINL, IL7,
CDH4, UPK3A, IFNA1, H3C7, PIGZ, PPFIBP1, KLRK1, H3-3B, IGSF8, H3-5, H3-7, H3C13, PLS1, H3-4, IFNB1, HTN1, SUN1, PHYH, DOCK9, CSTB, IL17RA, IGFBP2, EGFL6, LIN7A, PRKD1,
CD81, HNMT, STAT5B, BMP7, MUC2, PCDH11X, WNT4, SYNE1, MUC16, CCNA2, HSCB, SUN2, IRS1, HSPA4, ELOVL4, CLDN10, VAV2, STK24, MOGAT3, FMN1, TEK, CCND2, HSPB1, BTC, TYRP1,
ADAM15, DKK4, KRT75, ENG, ESR2, CNNM4, ADAMTS20, NOTCH2, FGF1, POMC, TCF15, AXIN2, AMOT, TNFSF11, PHLDB2, CHUK, EFNB1, MUC21, ITGAX, DAB2, CXCR1, MMP24, ZNF469, ROCK2, CTBP1,
ANXA2, MMP28, NT5E, MYORG, LCN2, SIGLEC8, NTN3, TGFB1I1, CCL3, ARHGEF3, COL4A6, ARHGEF7, ARHGEF5, H2BC21, CD9, VEGFD, PDGFA, STMN1, FCGR2B, NECTIN2, CXCL13, MCAM, LGALS1, LATS1, MFAP5,
COL6A3, LTBP3, ADAM12, CSTA, TPM1, PLEKHA7, CD36, ACTR3, EFEMP2, WNT1, AXL, HSPB3, IL36RN, CLDN23, PROC, ZDHHC3, ORMDL3, NDRG1, CLIP1, INSR, OGN, CSPG4, MSX2, TNS4, SCGB1A1,
GPR155, CSF1, COL25A1, MAPK13, MYLK, ADAMTSL4, CXADR, WNT5B, NFAT5, OSMR, MYH11, KRTAP3-3, SOS1, ATRAID, TNS3, ADAMTS3, ADAM8, PADI3, RHOH, FLT1, DVL1, THBS2, WNT16, NEDD9, LATS2,
SOX10, HSPB2, ASPN, GZMM, CCR7, SLC2A1, EPHA2, TFRC, KLF5, PADI1, PPARG, GLI2, POC1B-GALNT4, ARHGAP35, BTK, ARHGAP5, ENO1, IL17F, JAG2, BNC2, SDCBP, ANGPT1, KLK1, NF1, SCARB1,
DSTN, UBL4A, HPX, SOX4, SVIL, SRY, PHGDH, COL5A3, BMP6, GPC6, TYK2, TLR5, CCR5, PLPPR3, CX3CR1, WNT10B, SERPINB2, STK11, LPP, CAPN1, LCE3D, TAGLN, DCT, POTEF, ADAM19,
RHOU, ITGA7, CNN3, PAK4, KRT86, NRAS, CLDN22, ADD2, ILDR2, CD86, GALNT11, SUCO, CADM1, ACTA2, ZNF395, DKK2, CSRP1, GPC1, ADAM21, RPS6KA2, TNS1, BSG, TTF2, KRT23, OVOL2

Set: Hemidesmosome
A cell-substrate junction that forms a point of contact between the basal surface of epithelial cells and the basal lamina. Morphologically resembles desmosomes; attached to intermediate filaments. (Gene Ontology, GO_0030056)
Link: http://amigo.geneontology.org/amigo/term/GO:0030056
